microRNA set: natural killer cell cytokine production (GO:0002370)
Species: Mus musculus
Database: miEAA, GO Annotations indirect mature

microRNAs (8):
- mmu-miR-3103-3p
- mmu-miR-211-5p
- mmu-miR-188-5p
- mmu-miR-692
- mmu-miR-297a-5p
- mmu-miR-297c-5p
- mmu-miR-204-5p
- mmu-miR-297b-5p
